Gene set: ptpn4
Organism: Homo sapiens
Source: Harmonizome dataset GeneRIF Biological Term Annotations
Set type: biological term
Association: gene-biological term associations from literature-supported statements describing functions of genes
Measurement: association by literature curation
protein tyrosine phosphatase, non-receptor type 4 (megakaryocyte). The protein encoded by this gene is a member of the protein tyrosine phosphatase (PTP) family. PTPs are known to be signaling molecules that regulate a variety of cellular processes including cell growth, differentiation, mitotic cycle, and oncogenic transformation. This protein contains a C-terminal PTP domain and an N-terminal domain homologous to the band 4.1 superfamily of cytoskeletal-associated proteins. This PTP has been shown to interact with glutamate receptor delta 2 and epsilon subunits, and is thought to play a role in signalling downstream of the glutamate receptors through tyrosine dephosphorylation. [provided by RefSeq, Jul 2008] (NCBI Entrez Gene Database, 5775)

Genes (2):
CRK, PTPN4
